Phenotype: enlarged hair follicle melanin granules
Species: Mus musculus
Database: Mouse Genome Informatics, Mammalian Phenotype annotations of single-gene genotypes
Description: increased size of the pigment particles located in the hair follicle
Identifier: MP:0005071
Synonyms: increased hair follicle melanin granule size
Parent terms: is a abnormal hair follicle melanin granule morphology

Genes whose perturbation gives this phenotype (1):
- Lyst (lysosomal trafficking regulator): Lyst<bg-grey>/Lyst<bg-grey> PMID:16518687
